Organism: Homo sapiens
Source: Harmonizome dataset GO Molecular Function Annotations
Set type: molecular function
Association: gene-molecular function associations from curated gene annotations
Measurement: association by literature curation

Genes (19):
- CACNG2 (calcium voltage-gated channel auxiliary subunit gamma 2)
- CANX (calnexin)
- CTNNB1 (catenin beta 1)
- DLG1 (discs large MAGUK scaffold protein 1)
- DLG2 (discs large MAGUK scaffold protein 2)
- DLG3 (discs large MAGUK scaffold protein 3)
- DLG4 (discs large MAGUK scaffold protein 4)
- DRD2 (dopamine receptor D2)
- FLOT1 (flotillin 1)
- FLOT2 (flotillin 2)
- GNAS (GNAS complex locus)
- GSK3B (glycogen synthase kinase 3 beta)
- NETO1 (neuropilin and tolloid like 1)
- NETO2 (neuropilin and tolloid like 2)
- OPHN1 (oligophrenin 1)
- RAPSN (receptor associated protein of the synapse)
- SHANK1 (SH3 and multiple ankyrin repeat domains 1)
- SHANK2 (SH3 and multiple ankyrin repeat domains 2)
- SHANK3 (SH3 and multiple ankyrin repeat domains 3)

Gene list: ionotropic glutamate receptor binding
Interacting selectively and non-covalently with an ionotropic glutamate receptor. Ionotropic glutamate receptors bind glutamate and exert an effect through the regulation of ion channels. (Gene Ontology, GO_0035255)
Link: http://amigo.geneontology.org/amigo/term/GO:0035255
